# PMC4532141-13058 2015 619 MOESM4 ESM.pdf-1-DDR1 DDR1

Organism: Homo sapiens
Source: Enrichr library Rummagene kinases
Set type: gene sets mined from supplementary tables of open-access papers
Resource: https://rummagene.com/

Genes (26):
- ADGRG6 (adhesion G protein-coupled receptor G6)
- EPCAM (epithelial cell adhesion molecule)
- EPHA2 (EPH receptor A2)
- EPHA4 (EPH receptor A4)
- EPHB4 (EPH receptor B4)
- F11R (F11 receptor)
- FREM2 (FRAS1 related extracellular matrix 2)
- GFRA1 (GDNF family receptor alpha 1)
- GLG1 (golgi glycoprotein 1)
- GOLM1 (golgi membrane protein 1)
- GPC1 (glypican 1)
- GPC4 (glypican 4)
- ITGB1 (integrin subunit beta 1)
- KTN1 (kinectin 1)
- L1CAM (L1 cell adhesion molecule)
- LDLR (low density lipoprotein receptor)
- LSR (lipolysis stimulated lipoprotein receptor)
- LYPD3 (LY6/PLAUR domain containing 3)
- MAN2A1 (mannosidase alpha class 2A member 1)
- MET (MET proto-oncogene, receptor tyrosine kinase)
- NCAM2 (neural cell adhesion molecule 2)
- NEO1 (neogenin 1)
- NOTCH2 (notch receptor 2)
- NRCAM (neuronal cell adhesion molecule)
- NRP1 (neuropilin 1)
- PODXL (podocalyxin like)

Study: PMC4532141
